positive regulation of hepatocyte differentiation
Homo sapiens, Gene Ontology annotations

Any process that activates or increases the rate or extent of hepatocyte differentiation.

Identifier: GO:0070368
Synonyms: positive regulation of liver cell differentiation; up regulation of hepatocyte differentiation; up-regulation of hepatocyte differentiation; upregulation of hepatocyte differentiation
Parent terms: is a positive regulation of epithelial cell differentiation; is a positive regulation of multicellular organismal process; is a regulation of hepatocyte differentiation
Regulates: positively regulates hepatocyte differentiation
Aspect: biological process
Evidence codes: IEA electronic annotation; ISS sequence or structural similarity

Genes annotated directly (1):
- MESP1 (mesoderm posterior bHLH transcription factor 1): involved in, ISS; IEA
